Organism: Rattus norvegicus
Source: Rat Genome Database disease ontology annotations
Evidence codes: ISO sequence orthology

Genes annotated directly (1):
- Wt1 (WT1 transcription factor): ISO from ClinVar PMID:25741868

Disease: B-lymphoblastic leukemia/lymphoma MLL rearranged
A B-lymphoblastic leukemia/lymphoma that is characterized by the presence of lymphoblasts that carry a translocation between the KMT2A gene at 11q23.3 and another gene partner resulting in the production of a KMT2A related fusion protein.
Identifier: DOID:0080644
Synonyms: B-ALL KMT2A rearranged; B-lymphoblastic leukemia/lymphoma KMT2A rearranged; B lymphoblastic leukemia/lymphoma with t(v;11q23); MLL rearranged; B LYMPHOBLASTIC LEUKEMIA/LYMPHOMA WITH T(V;11Q23.3); B-lymphoblastic leukemia/lymphoma with t(v;11q23.3);KMT2A rearranged; MIXED PHENOTYPE ACUTE LEUKEMIA WITH T(V;11Q23.3)
Parent terms: is a B-lymphoblastic leukemia/lymphoma
